# GO0050880 regulation of blood vessel size

Organism: Mus musculus
Source: miEAA, miRWalk GO mature

microRNAs (8):
mmu-let-7b-5p, mmu-miR-124-3p, mmu-miR-181a-5p, mmu-miR-1a-3p, mmu-miR-26a-5p, mmu-miR-340-5p, mmu-miR-375-3p, mmu-miR-9-5p
